# abnormal vestibular aqueduct morphology

Organism: Mus musculus
Source: Mouse Genome Informatics, Mammalian Phenotype annotations of single-gene genotypes

any structural anomaly in the small bony canal that surrounds the endolymphatic duct canal and links the vestibule of the inner ear to the posterior part of the internal surface of the petrous temporal bone

Genes whose perturbation gives this phenotype (2):
- Slc26a4 (solute carrier family 26, member 4): Slc26a4<tm1.1Dontu>/Slc26a4<tm1.1Dontu> PMID:21811566
- pr (porcine tail): pr/pr

Identifier: MP:0009821
Synonyms: abnormal aqueduct of Cotunnius morphology; abnormal Cotunnius canal morphology
Parent terms: is a abnormal inner ear morphology; is a abnormal posterior cranial fossa morphology
